Organism: Homo sapiens
Source: Harmonizome
Sets of proteins targeted by drugs by manual literature curation

ADRB2 (Procaterol)
LCN9 (2-Isobutyl-3-Methoxypyrazine)
ACHE, CHRNA2, HTR3A, SLC22A1, SLC22A2 (Tubocurarine)
ATP1A1 (Deslanoside)
LTA4H, SLC15A1, SLC15A2 (Bestatin; A peptide that has formula C16H24N2O4. (Chemical Entities of Biological Interest Ontology, CHEBI_3070))
SUOX ((Molybdopterin-S,S)-Dioxo-Thio-Molybdenum(V))
SULT1E1, TTR (3,5,3',5'-Tetrachloro-Biphenyl-4,4'-Diol)
OPRD1, OPRK1, OPRM1 (3-Methylthiofentanyl; A piperidine compound having a (2-thienyl)ethyl substituent at the 1-position, a methyl group at the 3-position and an N-phenylpropanamido group at the 4-position. (Chemical Entities of Biological Interest Ontology, CHEBI_53763))
FKBP1A (GPI-1485)
PCK1 (Phosphomethylphosphonic Acid-Guanylate Ester)
ALB, FURIN, GLTP (Decanoic Acid)
MTOR (Temsirolimus)
APOH (LJP 1082)
CHIT1 (Allosamizoline)
IL1R1 (Anakinra)
PRSS1, PRSS2 (2-Phenylethylamine; A phenylethylamine having the phenyl substituent at the 2-position. (Chemical Entities of Biological Interest Ontology, CHEBI_18397))
MMP12 (N-(biphenyl-4-ylsulfonyl)-D-leucine)
CCR9 (CCX282)
CYP2C19, CYP2C9, PTGS1, PTGS2, UGT1A9 (Valdecoxib)
PDE4D (2-[3-(2-Hydroxy-1,1-Dihydroxymethyl-Ethylamino)-Propylamino]-2-Hydroxymethyl-Propane-1,3-Diol)
LCT (Gluconolactone)
CSNK1G2 (IC261)
EPN1, TGFB3, TNFSF13B (1,4-Diethylene Dioxide)
S100B (ONO-2506)
TOP1 (2,3-DIMETHOXY-12H-[1,3]DIOXOLO[5,6]INDENO[1,2-C]ISOQUINOLIN-6-IUM)
REN (1-Hydroxy-3-Methylbutane)
PIK3C3, PIK3CG (N-(5-(4-CHLORO-3-(2-HYDROXY-ETHYLSULFAMOYL)- PHENYLTHIAZOLE-2-YL)-ACETAMIDE; A 1,3-thiazole that has formula C14H16ClN3O4S2. (Chemical Entities of Biological Interest Ontology, CHEBI_47045))
CDC25B, CTSL, GLIPR2, PTPN1 (Cysteinesulfonic Acid)
EGFR (Panitumumab)
HRH2 (HZT-501)

Collection: DrugBank Drug Targets
